GO term: notochord development
Species: Gallus gallus
Database: Gene Ontology annotations
Description: The process whose specific outcome is the progression of the notochord over time, from its formation to the mature structure. The notochord is a mesoderm-derived structure located ventral of the developing nerve cord. In vertebrates, the notochord serves as a core around which other mesodermal cells form the vertebrae. In the most primitive chordates, which lack vertebrae, the notochord persists as a substitute for a vertebral column.
Identifier: GO:0030903
Parent terms: is a embryonic organ development
Child terms with annotated genes: notochord morphogenesis (3)
Aspect: biological process
Evidence codes: IEA electronic annotation

Genes annotated directly (2):
- COBL (cordon-bleu WH2 repeat protein): involved in, IEA
- SOX9 (SRY-box 9): involved in, IEA

Further genes annotated to more specific terms (3):
CRB2, GNOT2, NOTO
